Organism: Macaca mulatta
Source: Gene Ontology annotations
Aspect: biological process
Evidence codes: IBA biological aspect of ancestor; IEA electronic annotation

Genes annotated directly (3):
- ADCY10 (adenylate cyclase 10): involved in, IEA
- ADCY7 (adenylate cyclase 7): involved in, IEA; IBA
- ADCY9 (adenylate cyclase 9): involved in, IEA; IBA

Genes annotated directly: involved in, IBA; IEA (7):
ADCY1 ADCY2 ADCY3 ADCY4 ADCY5 ADCY6 ADCY8

GO term: cAMP biosynthetic process
The chemical reactions and pathways resulting in the formation of the nucleotide cAMP (cyclic AMP, adenosine 3',5'-cyclophosphate).
Identifier: GO:0006171
Synonyms: 3',5' cAMP biosynthesis; 3',5' cAMP biosynthetic process; 3',5'-cAMP biosynthesis; 3',5'-cAMP biosynthetic process; adenosine 3',5'-cyclophosphate biosynthesis; adenosine 3',5'-cyclophosphate biosynthetic process
Parent terms: is a purine ribonucleotide biosynthetic process; is a cyclic nucleotide biosynthetic process; is a cAMP metabolic process
